Organism: Danio rerio
Source: Gene Ontology annotations
Aspect: biological process
Evidence codes: IGI genetic interaction

Genes annotated directly (3):
- etv4 (ETS variant transcription factor 4): acts upstream of or within, IGI with ZFIN:ZDB-MRPHLNO-100617-9, ZFIN:ZDB-MRPHLNO-100621-3, ZFIN:ZDB-MRPHLNO-100621-4 PMID:19386268
- etv5a (ETS variant transcription factor 5a): acts upstream of or within, IGI with ZFIN:ZDB-MRPHLNO-100617-9, ZFIN:ZDB-MRPHLNO-100621-3, ZFIN:ZDB-MRPHLNO-100621-4 PMID:19386268
- etv5b (ETS variant transcription factor 5b): acts upstream of or within, IGI with ZFIN:ZDB-MRPHLNO-100617-9, ZFIN:ZDB-MRPHLNO-100621-3, ZFIN:ZDB-MRPHLNO-100621-4 PMID:19386268

Further genes annotated to more specific terms (4):
tbx4, sp8b, sp9, tbx5a

GO term: limb morphogenesis
The process in which the anatomical structures of a limb are generated and organized. A limb is a paired appendage of a tetrapod used for locomotion or grasping.
Identifier: GO:0035108
Parent terms: is a appendage morphogenesis; part of limb development
Child terms with annotated genes: embryonic limb morphogenesis (3); hindlimb morphogenesis (1); limb bud formation (1)
